microRNA set: Smad7
Species: Mus musculus
Database: miEAA, miRTarBase mature

microRNAs (6):
- mmu-miR-877-3p
- mmu-miR-15a-5p
- mmu-miR-21a-5p
- mmu-miR-122-5p
- mmu-miR-3065-5p
- mmu-miR-149-5p
